# mir661

Organism: Homo sapiens
Source: Harmonizome dataset GeneRIF Biological Term Annotations
Set type: biological term
Association: gene-biological term associations from literature-supported statements describing functions of genes
Measurement: association by literature curation

microRNA 661. microRNAs (miRNAs) are short (20-24 nt) non-coding RNAs that are involved in post-transcriptional regulation of gene expression in multicellular organisms by affecting both the stability and translation of mRNAs. miRNAs are transcribed by RNA polymerase II as part of capped and polyadenylated primary transcripts (pri-miRNAs) that can be either protein-coding or non-coding. The primary transcript is cleaved by the Drosha ribonuclease III enzyme to produce an approximately 70-nt stem-loop precursor miRNA (pre-miRNA), which is further cleaved by the cytoplasmic Dicer ribonuclease to generate the mature miRNA and antisense miRNA star (miRNA*) products. The mature miRNA is incorporated into a RNA-induced silencing complex (RISC), which recognizes target mRNAs through imperfect base pairing with the miRNA and most commonly results in translational inhibition or destabilization of the target mRNA. The RefSeq represents the predicted microRNA stem-loop. [provided by RefSeq, Sep 2009] (NCBI Entrez Gene Database, 724031)

Genes (8):
MDM4 SNAI1 MDM2 TP53 MIR661 STARD10 MTA1 NECTIN1
